Organism: Bos taurus
Source: Gene Ontology annotations
Aspect: biological process
Evidence codes: IBA biological aspect of ancestor; IDA direct assay; IEA electronic annotation; ISS sequence or structural similarity

Genes annotated directly (5):
- LGR4 (leucine rich repeat containing G protein-coupled receptor 4): involved in, ISS; IEA
- BGLAP (bone gamma-carboxyglutamate protein): involved in, IBA
- AMELX (amelogenin, X-linked): involved in, IDA PMID:10512382
- MYOC (myocilin): involved in, ISS; IBA
- BMP4 (bone morphogenetic protein 4): involved in, IEA; ISS

Genes annotated directly: involved in, IEA (28):
- A0AAA9SKG6
- A0AAF6ZDH4
- AKT1 (AKT serine/threonine kinase 1)
- BMP3 (bone morphogenetic protein 3)
- BMP7 (bone morphogenetic protein 7)
- BMPR1B (bone morphogenetic protein receptor type 1B)
- BMPR2 (bone morphogenetic protein receptor type 2)
- CCN4 (cellular communication network factor 4)
- COL1A1 (collagen type I alpha 1 chain)
- FIGNL1 (fidgetin like 1)
- GDF10
- GLIS1 (GLIS family zinc finger 1)
- IGF1 (insulin like growth factor 1)
- IGFBP2 (insulin like growth factor binding protein 2)
- IGFBP3 (insulin like growth factor binding protein 3)
- IGFBP5 (insulin like growth factor binding protein 5)
- LEF1 (lymphoid enhancer binding factor 1)
- MAPK11 (mitogen-activated protein kinase 11)
- NOG (noggin)
- PANX3 (pannexin 3)
- PTPRB (protein tyrosine phosphatase receptor type B)
- RUNX2 (RUNX family transcription factor 2)
- SMAD1 (SMAD family member 1)
- SMAD3 (SMAD family member 3)
- SMAD5 (SMAD family member 5)
- SNAI1 (snail family transcriptional repressor 1)
- SNAI2 (snail family transcriptional repressor 2)
- SP7 (Sp7 transcription factor)

Genes annotated directly: involved in, ISS (5):
- CCN2 (cellular communication network factor 2)
- MEF2C (myocyte enhancer factor 2C)
- SIRT7 (sirtuin 7)
- CCL3 (chemokine (C-C motif) ligand 3)
- MSX2 (msh homeobox 2)

Further genes annotated to more specific terms (3):
- LIMD1 (LIM domain containing 1)
- PTHLH (parathyroid hormone like hormone)
- ACHE (acetylcholinesterase)

GO term: osteoblast differentiation
The process whereby a relatively unspecialized cell acquires the specialized features of an osteoblast, a mesodermal or neural crest cell that gives rise to bone.
Identifier: GO:0001649
Synonyms: osteoblast cell differentiation
Parent terms: is a cell differentiation; part of ossification
Child terms with annotated genes: osteoblast development (3)
